Gene list: 20208059-SuppTable1
Species: Homo sapiens
Database: Enrichr library GeneSigDB
Study: PMID:20208059
Set type: gene signatures transcribed from tables of published papers
Resource: https://pubmed.ncbi.nlm.nih.gov/22110038/

Genes (9):
DDX4, UTF1, LIN28B, PIWIL2, ESX1, SOX2, DSG2, MSI2, FGFR3
